Organism: Homo sapiens
Source: Harmonizome dataset TISSUES Text-mining Tissue Protein Expression Evidence Scores
Set type: tissue
Association: protein-tissue associations from automated text-mining of biomedical literature
Measurement: association by text-mining

Genes (26):
CD79A PIGR PIGA LTF TRIM71 FCGBP LYZ PFN2 IGHV1-2 JCHAIN CELA1 FLT3 CELA3B LPO TF FKBP5 CFB USF2 ERVW-1 USF1 CD4 FUT2 EPCAM ALB GCG
GPI

Set: exocrine glandular secretion
Secretion discharged by an exocrine gland to an external or internal surface of the body. (BRENDA Tissue and Enzyme Source Ontology, BTO_0002977)
